chromatin remodeling
Saccharomyces cerevisiae S288C, Gene Ontology annotations

A dynamic process of chromatin reorganization resulting in changes to chromatin structure. These changes allow DNA metabolic processes such as transcriptional regulation, DNA recombination, DNA repair, and DNA replication.

Identifier: GO:0006338
Synonyms: chromatin modeling; chromatin modelling; chromatin remodelling
Parent terms: is a chromatin organization
Child terms with annotated genes: nucleosome organization (66); epigenetic regulation of gene expression (143); R-loop processing (6); transcription elongation-coupled chromatin remodeling (5); DNA repair-dependent chromatin remodeling (2)
Aspect: biological process
Evidence codes: EXP inferred from experiment; IBA biological aspect of ancestor; IC inferred by curator; IDA direct assay; IEA electronic annotation; IGI genetic interaction; IMP mutant phenotype; IPI physical interaction; NAS non-traceable author statement

Genes annotated directly (93):
- ABF1 (DNA-binding protein ABF1): involved in, IDA PMID:10684934; IGI with RPS28A PMID:10684934; IDA PMID:11713306; IGI with SGD:S000029652 PMID:11713306; 1 more
- ACT1 (actin): involved in, IDA PMID:24034245; IBA
- ARP4 (Arp4p): involved in, IDA PMID:14645854; IDA PMID:24034245; IBA; IEA
- ARP5 (actin-related protein ARP5): involved in, IDA PMID:12887900; IMP PMID:12887900; IPI with INO80 PMID:15525518; IDA PMID:24034245; 3 more
- ARP6 (Arp6p): involved in, IDA PMID:14645854; IMP PMID:14690608; IBA
- ARP7 (Arp7p): involved in, IDA PMID:10025404; IDA PMID:11163188; EXP PMID:12183366; IDA PMID:12183366; 2 more
- ARP8 (Arp8p): involved in, IMP PMID:12887900; IDA PMID:24034245
- ARP9 (Arp9p): involved in, IDA PMID:10025404; IDA PMID:11163188; EXP PMID:12183366; IDA PMID:12183366; 2 more
- ASF1 (nucleosome assembly factor ASF1): involved in, IDA PMID:31194870
- BDF1 (chromatin-binding protein BDF1): involved in, IPI with VPS71 PMID:14690608; IBA
- CBF1 (Cbf1p): involved in, IDA PMID:15111622; IMP PMID:21131275; IMP PMID:2249662; IMP PMID:7891681
- CHD1 (chromatin-remodeling ATPase CHD1): involved in, IDA PMID:10811623; IDA PMID:33174727
- CHZ1 (Chz1p): involved in, IPI with HTB2 PMID:17289584; IPI with HTB1 PMID:17289584; IPI with HTZ1 PMID:17289584
- CYC8 (transcription regulator CYC8): involved in, IMP PMID:14739928
- DLS1 (Dls1p): involved in, IDA PMID:17491017
- DPB4 (DNA polymerase epsilon noncatalytic subunit): involved in, IDA PMID:17491017; IDA PMID:19595716
- FKH1 (forkhead family transcription factor FKH1): involved in, IGI with FKH2 PMID:17283050; IMP PMID:17283050; IEA
- FKH2 (forkhead family transcription factor FKH2): involved in, IGI with FKH1 PMID:17283050; IMP PMID:17283050; IEA
- FUN30 (DNA-dependent ATPase FUN30): acts upstream of or within, IMP (part of DNA damage response) PMID:33141948 | involved in, IDA PMID:20075079; IMP PMID:20075079; IMP PMID:23779104
- GCN5 (histone acetyltransferase GCN5): involved in, IMP PMID:11867538; IBA; IEA
- HIR1 (Hir1p): involved in, IEA; IBA
- HIR2 (Hir2p): involved in, IEA; IBA
- HMO1 (Hmo1p): involved in, IDA PMID:25063301; IBA
- HOS4 (Hos4p): involved in, IDA PMID:11711434
- HTL1 (Htl1p): involved in, EXP PMID:12183366; NAS PMID:12183366
- HTZ1 (histone H2AZ): involved in, IMP (part of transcription elongation by RNA polymerase II) PMID:21357739; IEA
- IES1 (Ies1p): involved in, IDA PMID:12887900; IDA PMID:24034245
- IES2 (Ies2p): involved in, IDA PMID:24034245; IEA
- IES3 (Ies3p): involved in, IDA PMID:12887900; IDA PMID:24034245
- IES4 (Ies4p): involved in, IDA PMID:24034245
- IES5 (Ies5p): involved in, IDA PMID:24034245
- IES6 (Ies6p): involved in, IDA PMID:24034245; IEA; IBA
- INO80 (chromatin-remodeling ATPase INO80): involved in, IDA PMID:10952318; IMP (occurs in chromosome, centromeric region) PMID:23207916; IDA PMID:24034245; IDA PMID:29462149; 2 more
- IOC2 (Ioc2p): involved in, IDA PMID:12482963; IPI with ISW1 PMID:12482963
- IOC3 (Ioc3p): involved in, IDA PMID:12482963
- IOC4 (Ioc4p): involved in, IDA PMID:12482963; IPI with ISW1 PMID:12482963
- ISW1 (chromatin-remodeling ATPase ISW1): involved in, IMP PMID:11238381; IDA PMID:12482963; IEA
- ISW2 (DNA translocase): involved in, IMP PMID:11238381; IDA PMID:16227570; IMP PMID:16227570; IDA PMID:17491017; 1 more
- ITC1 (Itc1p): involved in, IDA PMID:17491017
- LDB7 (Ldb7p): involved in, EXP PMID:12183366; IDA PMID:12183366; NAS PMID:12183366; IEA
- MRN1 (Mrn1p): involved in, IGI with STH1 PMID:23028530; IGI with RSC8 PMID:23028530; IGI with NHP6B PMID:23028530; IGI with RSC1 PMID:23028530; 2 more
- MSN2 (stress-responsive transcriptional activator MSN2): involved in, IGI with MSN4 PMID:18070923
- MSN4 (stress-responsive transcriptional activator MSN4): involved in, IGI with MSN2 PMID:18070923
- NHP10 (Nhp10p): involved in, IDA PMID:12887900; IDA PMID:24034245; IBA
- NHP6A (high-mobility group nucleosome-binding protein): involved in, IGI with NHP6B PMID:14739928; IBA; IEA
- NHP6B (high-mobility group nucleosome-binding protein): involved in, IGI with NHP6A PMID:14739928; IBA; IEA
- NPL6 (Npl6p): involved in, EXP PMID:12183366; IDA PMID:12183366; NAS PMID:12183366
- NTO1 (Nto1p): involved in, IPI with YNG1 PMID:17157260; IBA
- PHO2 (Pho2p): involved in, IMP PMID:2196175
- PHO4 (phosphate-sensing transcription factor PHO4): involved in, IMP PMID:2196175
- RAD54 (DNA-dependent ATPase RAD54): involved in, IDA PMID:12577053
- RPT6 (proteasome regulatory particle base subunit RPT6): involved in, IMP PMID:20855529
- RSC1 (RSC subunit protein RSC1): involved in, IC PMID:12183366; NAS PMID:12183366; IEA; IBA
- RSC2 (Rsc2p): involved in, EXP PMID:12183366; IDA PMID:12183366; IEA; IBA
- RSC3 (Rsc3p): involved in, EXP PMID:12183366; IDA PMID:12183366; NAS PMID:12183366
- RSC30 (Rsc30p): involved in, EXP PMID:12183366; NAS PMID:12183366; IDA PMID:32188943
- RSC4 (Rsc4p): involved in, IDA PMID:10025404; EXP PMID:12183366; IDA PMID:12183366; NAS PMID:12183366; 2 more
- RSC58 (Rsc58p): involved in, IDA PMID:10025404; IDA PMID:12052880; EXP PMID:12183366; NAS PMID:12183366
- RSC6 (Rsc6p): involved in, IDA PMID:10025404; EXP PMID:12183366; IDA PMID:12183366; NAS PMID:12183366; 2 more
- RSC8 (Rsc8p): involved in, EXP PMID:12183366; IDA PMID:12183366; NAS PMID:12183366; IDA PMID:8980231; 1 more
- RSC9 (Rsc9p): involved in, IDA PMID:10025404; EXP PMID:12183366; IDA PMID:12183366; NAS PMID:12183366; 1 more
- RTT102 (Rtt102p): involved in, IDA PMID:11163188; EXP PMID:12183366; NAS PMID:12183366; IC PMID:14729968; 2 more
- RTT109 (H3 histone acetyltransferase RTT109): involved in, IDA PMID:31194870
- RVB1 (RuvB family ATP-dependent DNA helicase pontin): involved in, IPI with VPS71 PMID:14690608; IDA PMID:24034245; IBA; IEA
- RVB2 (RuvB family ATP-dependent DNA helicase reptin): involved in, IPI with VPS71 PMID:14690608; IDA PMID:24034245; IBA; IEA
- SAS5 (Sas5p): involved in, IBA; IEA
- SET4 (Set4p): acts upstream of or within, IDA (occurs in chromosome, subtelomeric region) PMID:34625508
- SFH1 (Sfh1p): involved in, EXP PMID:12183366; IDA PMID:12183366; NAS PMID:12183366; IDA PMID:31672915; 2 more
- SHG1 (Shg1p): involved in, IDA PMID:11742990; IDA PMID:11805083
- SNF11 (Snf11p): involved in, IDA PMID:11163188
- SNF12 (Snf12p): involved in, IDA PMID:11163188; IMP PMID:28249159
- SNF2 (SWI/SNF catalytic subunit SNF2): involved in, IDA PMID:11163188; IGI with HTB1 PMID:1459453; IGI with HTA1 PMID:1459453; IMP PMID:1459453; 2 more
- SNF5 (Snf5p): involved in, IDA PMID:11163188; IGI with HTB1 PMID:1459453; IGI with HTA1 PMID:1459453; IMP PMID:1459453; 1 more
- SNF6 (Snf6p): involved in, IDA PMID:11163188; IGI with HTB1 PMID:1459453; IGI with HTA1 PMID:1459453; IMP PMID:17013386
- SPT5 (transcription elongation factor SPT5): involved in, IDA PMID:35102600
- SPT6 (chromatin-remodeling histone chaperone SPT6): involved in, IGI with SNF5 PMID:8633238; IMP PMID:8633238; IEA
- STH1 (RSC chromatin remodeling complex ATPase subunit STH1): involved in, IDA PMID:10025404; EXP PMID:12183366; IDA PMID:12183366; NAS PMID:12183366; 2 more
- SWC3 (Swc3p): involved in, IDA PMID:14645854; IMP PMID:14690608; IEA; IBA
- SWC4 (Swc4p): involved in, IDA PMID:14645854; IPI with SWC3, SWR1, VPS72, VPS71 PMID:14690608; IEA
- SWC5 (Swc5p): involved in, IDA PMID:14645854; IBA
- SWC7 (Swc7p): involved in, IPI with VPS72, VPS71 PMID:14690608
- SWI1 (Swi1p): involved in, IDA PMID:11163188; IDA PMID:8016655
- SWI3 (Swi3p): involved in, IDA PMID:11163188; IDA PMID:8016655; IEA
- SWP82 (Swp82p): involved in, IDA PMID:11163188; IDA PMID:16204215
- SWR1 (chromatin-remodeling protein SWR1): involved in, IDA PMID:14645854; IMP PMID:14690608; IBA; IEA
- TAF14 (TATA-binding protein-associated factor TAF14): involved in, IDA PMID:11163188; IDA PMID:12887900; IDA PMID:24034245; IBA; 1 more
- TBF1 (Tbf1p): acts upstream of or within, IGI with RAD52 (part of double-strand break repair via nonhomologous end joining) PMID:23222485; IMP (part of double-strand break repair via nonhomologous end joining) PMID:23222485
- UME6 (DNA-binding transcriptional regulator UME6): involved in, IMP PMID:23478442
- VID22 (Vid22p): acts upstream of or within, IGI with RAD52 (part of double-strand break repair via nonhomologous end joining) PMID:23222485; IMP (part of double-strand break repair via nonhomologous end joining) PMID:23222485
- VPS71 (Vps71p): involved in, IDA PMID:14645854; IMP PMID:14690608; IEA
- VPS72 (Vps72p): involved in, IDA PMID:14645854; IMP PMID:14690608; IMP PMID:23580526; IBA
- YAF9 (YEATS domain-containing protein YAF9): involved in, IDA PMID:14645854; IDA PMID:40768570; IBA; IEA
- YTA7 (chromatin segregase YTA7): involved in, IMP PMID:25406467

Genes annotated directly: involved in, IEA (22):
ALK2, NOP1, EAF6, SET6, SET5, STE20, ALK1, TAF1, AHC1, YNG2, HDA2, RAD26, SET2, EPL1, YMR265C, HSL7, HOS3, SGF73, NGG1, EAF3, TOP1, YNG1

Genes annotated directly: involved in, IBA (18):
IXR1 JHD1 ARP10 ABF2 HMT1 BDF2 MSI1 YOR338W WTM2 RPH1 ADA2 ECM5 UME1 HAT2 FUN19 GIS1 WTM1 JHD2

Complexes and other annotated entities (23):
- ADA complex: involved in, IEA
- FUN30 complex: involved in, IDA PMID:20075079
- HDA1 histone deacetylase complex: involved in, IEA
- Hpa2 acetyltransferase: involved in, IEA
- INO80 chromatin remodeling complex: involved in, IDA PMID:24034245
- ISW1a chromatin remodeling complex: involved in, IDA PMID:12482963
- ISW1b chromatin remodeling complex: involved in, IDA PMID:12482963
- ISW2 chromatin remodeling complex: involved in, IDA PMID:17491017
- ISW2 chromatin remodeling complex variant 2: involved in, IDA PMID:17491017
- NuA3 histone acetyltransferase complex: involved in, IEA
- NuA4 histone acetyltransferase complex: involved in, IEA
- Piccolo NuA4 histone acetyltransferase complex: involved in, IEA
- RSC chromatin remodelling complex, variant RSC1: involved in, NAS PMID:12183366
- RSC chromatin remodelling complex, variant RSC2: involved in, EXP PMID:12183366
- RTT109 (H3 histone acetyltransferase RTT109): involved in, IDA PMID:31194870
- SAGA complex: involved in, IEA
- SAS acetyltransferase complex: involved in, IEA
- SET3C histone deacetylase complex: involved in, IEA
- SLIK (SAGA-like) complex: involved in, IEA
- SNT2C histone deacetylase complex: involved in, IEA
- SUM1-RFM1-HST1 histone deacetylase complex: involved in, IEA
- SWI/SNF chromatin remodelling complex: involved in, IDA PMID:11163188
- Swr1 chromatin remodelling complex: involved in, IEA

Further genes annotated to more specific terms (156):
ACS2 ASF2 BRE1 BRE2 CAC2 CDC14 CDC19 CDC34 CDC53 CTF4 CTI6 DEP1 DIA2 DOT1 DOT6 EAF5 EAF7 ELF1 ELG1 ESA1 ESC1 ESC2 ESC8 FOB1 FPR3
FPR4 GAS1 GCR1 GSP1 GTR1 HAT1 HDA1 HDA3 HHF1 HHF2 HHO1 HIF1 HIR3 HOS1 HOS2 HPC2 HRT1 HST1 HST2 HST3 HST4 HTA1 HTA2 IFH1 IRC5
IRS4 KAP114 LGE1 LRS4 MCM10 MCM3 MCM5 MCM7 MEC3 MGA2 MMS1 MMS22 MPS3 MRC1 MRE11 MSH2 NAM7 NAP1 NAT4 NET1 NNT1 NPT1 NSI1 NUP120 NUP133
NUP145 NUP170 NUP2 NUP60 NUP84 ORC1 ORC2 ORC3 ORC4 ORC5 ORC6 PAF1 PHO23 PNC1 POB3 POL30 RAD50 RAD6 RAP1 RCO1 RIF1 RKR1 RLF2 RNA1 RNH1
RNH201 RPD3 RRP8 RTT101 RTT105 RTT106 RTT107 RXT2 RXT3 SAM1 SAM2 SAP30 SAS2 SAS3 SAS4 SCP160 SCS2 SDC1 SDS3 SEN1 SER3 SER33 SET1 SET3 SHM2
SIN3 SIR1 SIR2 SIR3 SIR4 SKP1 SPN1 SPP1 SPT10 SPT16 SPT2 SPT21 SPT23 SPT4 SUB2 SUM1 SUS1 SWD1 SWD2 SWD3 TOF2 TRA1 UBP10 VPS75 XRS2
YCS4 YKU70 YKU80 YPL216W ZDS1 ZDS2
